Human papillomavirus 109 E2 protein (gene: E2)
Homo sapiens, Enrichr library Virus-Host PPI P-HIPSTer 2020

Set type: human proteins that interact, or are predicted to interact, with a virus or viral protein
Resource: http://phipster.org/

Genes (48):
TTN, HSP90AA1, ITGA4, ATM, LILRB1, LRRK2, YWHAH, CD8A, STAT1, CDK2, HNRNPA1, YWHAE, YWHAZ, EZR, GABARAP, YWHAB, YWHAQ, HNRNPA2B1, RPL23, GRB2, SFN, CSNK2A1, PFAS, VCAM1, SUMO2,
HNRNPA3, B2M, YWHAG, SRC, STAT3, BRCA1, APP, VARS1, DYNLL1, TRIB3, ELAVL1, EGFR, NUCLEOLIN, UBD, TRIM28, HNRNPK, MSN, HNRNPA0, FN1, GSK3B, SRSF3, ARHGEF4, HNRNPR
